Organism: Homo sapiens
Source: Harmonizome dataset HMDB Metabolites of Enzymes
Set type: metabolite
Association: protein-metabolite associations by manual literature curation
Measurement: association by literature curation

Genes (34):
SLC27A1, APOB, LIPG, CD36, CEL, CES1, DGAT2, CPT1A, APOE, DGAT1, PLB1, APOC3, LPL, LIPF, PNPLA4, LIPC, LIPA, PNPLA3, CETP, APOA1, CPT2, PNLIP, MOGAT1, MGLL, PNLIPRP1,
MOGAT3, CPT1B, MOGAT2, LIPE, APOA4, P4HB, MTTP, APOA5, PNLIPRP2

Gene list: TG(22:1(13Z)/22:1(13Z)/20:3n6)
Link: http://www.hmdb.ca/metabolites/HMDB51634
